# Leptin Receptor Deficiency

Organism: Rattus norvegicus
Source: Rat Genome Database disease ontology annotations
Evidence codes: ISO sequence orthology

Leptin receptor deficiency is characterized by severe early-onset obesity, major hyperphagia, hypogonadotropic hypogonadism, and neuroendocrine/metabolic dysfunction. LEPRD is caused by homozygous mutation in the LEPR gene on chromosome 1p31.

Genes annotated directly (1):
- Lepr (leptin receptor): ISO from OMIM; ISO from ClinVar PMID:12646666

Identifier: DOID:9004946
Synonyms: LEPR-RELATED CONDITION; LEPR-RELATED DISORDERS; Morbid Obesity, Nonsyndromic 2; OBESITY DUE TO LEPTIN RECEPTOR GENE DEFICIENCY
Parent terms: is a morbid obesity; is a inherited metabolic disorder
